# mmu-miR-184-3p

Organism: Mus musculus
Source: RegNetwork

Targets (144):
Acad9, Adcy9, Agrn, Amigo2, Aox1, Ap2m1, Apoa4, Aptx, Asap1, BC017647, BC037034, Bcat2, Bin3, Brd4, Btnl2, Camta1, Cbx8, Ccar2, Ccdc192, Ccl21a, Ccl21c, Cd69, Cdc42bpg, Cdc42se2, Cdca7l,
Ceacam1, Chn2, Cntfr, Creb3l1, Cyp26b1, D730002M21Rik, Dapk1, Dda1, Disp3, Dnajc9, Dok5, Eif1b, Epb41l5, Esco1, Esyt1, Fam110a, Fam120c, Fastkd3, Fbxo28, Fcho1, Fuz, Fzd4, Ghrh, Gkap1, Glul,
Gnas, Hand2, Hap1, Hbs1l, Hdac3, Hdac4, Hoxb6, Hoxd3, Hpcal1, Ihh, Inppl1, Jpt1, Kctd1, Kif2b, Klhdc3, Lbp, Ldb2, Loxl3, Lpp, Lrch4, Lrrc8a, Mb21d2, Mlec, Mlf2, Mobp,
Mucl3, Mxd1, Naa60, Naga, Ncaph, Nckipsd, Ncor2, Ndufb5, Nol4l, Nptx2, Ntan1, Numbl, Nus1, Nxpe3, Nxph2, Ophn1, Opn5, Osr2, Phc2, Plekhb1, Plpp3, Polg, Ppargc1b, Ppfia3, Ppp2r1a,
Prkcb, Prom1, Prr14, Ptma, Rab5if, Rfx1, Rnase9, Rnf103, Rps6ka1, Rufy3, Sap130, Sf1, Sidt2, Slc25a22, Slc30a3, Slc46a3, Smarca2, Spag8, Spats1, Spr, St3gal5, Stard3, Sugt1, Tbc1d1, Tbc1d22b,
Tcf7l2, Tigar, Tln2, Tmem132e, Tnrc6a, Tnrc6b, Tnrc6c, Trim46, Ttc39c, Uvrag, Vps37d, Vsig1, Wdr48, Wnt9a, Yme1l1, Zbtb7a, Zeb2, Zic4, Zswim6
